Birt-Hogg-Dube syndrome 1
Homo sapiens, GenCC gene-disease validity submissions

Identifier: MONDO:0800445

Genes (2):
- FLCN (folliculin): definitive (autosomal dominant, Ambry Genetics); definitive (autosomal dominant, G2P) PMID:12204536 PMID:15657874
- PRDM10 (PR/SET domain 10): supportive (autosomal dominant, Orphanet) PMID:37331486
